GO term: CD8 receptor binding
Species: Bos taurus
Database: Gene Ontology annotations
Description: Binding to a CD8, a receptor found on the surface of thymocytes and cytotoxic and suppressor T-lymphocytes.
Identifier: GO:0042610
Parent terms: is a signaling receptor binding
Aspect: molecular function
Evidence codes: IEA electronic annotation

Genes annotated directly (1):
- LCK (LCK proto-oncogene, Src family tyrosine kinase): enables, IEA
